# GLIS1 (GLIS family zinc finger 1) (part 4 of 4)

Organism: Homo sapiens
Source: TFLink, small- and large-scale evidence

Targets, continued:
SHPK, SHQ1, SHROOM1, SHROOM3, SHTN1, SIAE, SIAH1, SIAH2, SIDT1, SIGIRR, SIGLEC1, SIGLEC11, SIGMAR1, SIK2, SIK3, SIKE1, SIL1, SIM1, SIM2, SIN3A, SINHCAF, SIPA1, SIPA1L1, SIPA1L3, SIRAL2,
SIRPA, SIRT1, SIRT2, SIRT3, SIRT4, SIRT5, SIRT6, SIRT7, SIVA1, SIX1, SIX2, SIX4, SIX5, SKA2, SKA3, SKAP1, SKAP2, SKI, SKIC2, SKIC3, SKIC8, SKIDA1, SKIL, SKOR1, SKOR2,
SKP1, SKP2, SLAIN1, SLAIN2, SLBP, SLC10A3, SLC10A4, SLC10A7, SLC11A1, SLC11A2, SLC12A2, SLC12A3, SLC12A4, SLC12A5, SLC12A7, SLC12A9, SLC13A4, SLC14A1, SLC15A4, SLC16A1, SLC16A10, SLC16A11, SLC16A13, SLC16A14, SLC16A2,
SLC16A3, SLC16A5, SLC16A6, SLC16A7, SLC16A8, SLC16A9, SLC17A1, SLC17A5, SLC17A7, SLC17A9, SLC18A1, SLC18B1, SLC19A1, SLC19A2, SLC19A3, SLC1A1, SLC1A2, SLC1A3, SLC1A4, SLC1A5, SLC1A6, SLC1A7, SLC20A1, SLC20A2, SLC22A11,
SLC22A12, SLC22A15, SLC22A17, SLC22A23, SLC22A31, SLC22A4, SLC22A5, SLC23A1, SLC23A2, SLC24A1, SLC24A3, SLC24A4, SLC25A1, SLC25A10, SLC25A11, SLC25A12, SLC25A13, SLC25A14, SLC25A15, SLC25A16, SLC25A18, SLC25A19, SLC25A22, SLC25A23, SLC25A24,
SLC25A25, SLC25A26, SLC25A28, SLC25A29, SLC25A3, SLC25A30, SLC25A32, SLC25A33, SLC25A34, SLC25A35, SLC25A36, SLC25A37, SLC25A38, SLC25A39, SLC25A4, SLC25A40, SLC25A42, SLC25A44, SLC25A45, SLC25A46, SLC25A48, SLC25A5, SLC25A51, SLC25A6, SLC26A11,
SLC26A2, SLC26A5, SLC26A6, SLC27A1, SLC27A2, SLC27A3, SLC27A5, SLC27A6, SLC29A1, SLC29A2, SLC29A3, SLC2A1, SLC2A10, SLC2A4, SLC2A4RG, SLC2A5, SLC2A6, SLC2A8, SLC2A9, SLC30A1, SLC30A10, SLC30A3, SLC30A4, SLC30A5, SLC30A6,
SLC30A7, SLC30A9, SLC31A1, SLC31A2, SLC32A1, SLC33A1, SLC33A2, SLC34A3, SLC35A1, SLC35A2, SLC35A3, SLC35A4, SLC35A5, SLC35B1, SLC35B2, SLC35B3, SLC35B4, SLC35C1, SLC35D1, SLC35D2, SLC35D3, SLC35D4, SLC35E1, SLC35E2A, SLC35E2B,
SLC35E3, SLC35E4, SLC35F1, SLC35F2, SLC35F3, SLC35F5, SLC35F6, SLC35G1, SLC35G2, SLC35H1, SLC36A1, SLC36A3, SLC36A4, SLC37A1, SLC37A2, SLC37A3, SLC38A1, SLC38A10, SLC38A12, SLC38A2, SLC38A4, SLC38A6, SLC38A7, SLC38A8, SLC38A9,
SLC39A1, SLC39A10, SLC39A11, SLC39A13, SLC39A14, SLC39A2, SLC39A3, SLC39A4, SLC39A5, SLC39A6, SLC39A7, SLC39A8, SLC3A2, SLC40A1, SLC41A2, SLC41A3, SLC43A1, SLC43A2, SLC44A1, SLC44A2, SLC44A3, SLC44A4, SLC45A3, SLC45A4, SLC46A1,
SLC46A2, SLC47A1, SLC47A2, SLC48A1, SLC49A4, SLC4A1, SLC4A11, SLC4A1AP, SLC4A2, SLC4A3, SLC4A4, SLC4A7, SLC4A8, SLC4A9, SLC50A1, SLC52A2, SLC5A3, SLC5A5, SLC5A6, SLC60A1, SLC60A2, SLC61A1, SLC66A1, SLC66A2, SLC66A3,
SLC67A1, SLC67A1-AS, SLC67A2, SLC68A1, SLC6A1, SLC6A11, SLC6A12, SLC6A15, SLC6A17, SLC6A2, SLC6A3, SLC6A6, SLC6A8, SLC6A9, SLC71A2, SLC71A3P, SLC75A1, SLC7A1, SLC7A2, SLC7A3, SLC7A6, SLC7A6OS, SLC7A7, SLC7A8, SLC8A2,
SLC8B1, SLC9A1, SLC9A2, SLC9A5, SLC9A6, SLC9A7, SLC9A8, SLC9D1, SLCO2A1, SLCO2B1, SLCO3A1, SLCO4A1, SLCO4C1, SLCO5A1, SLF1, SLF2, SLFN11, SLFN5, SLFNL1, SLIRP-OT1, SLIT1, SLIT2, SLIT3, SLITRK5, SLK,
SLMAP, SLN, SLTM, SLU7, SLX4, SLX4IP, SLX9, SMAD2, SMAD3, SMAD4, SMAD5, SMAD6, SMAD7, SMAD9, SMAGP, SMAP1, SMAP2, SMARCA2, SMARCA4, SMARCA5, SMARCAD1, SMARCAL1, SMARCB1, SMARCC1, SMARCC2,
SMARCD1, SMARCD2, SMARCD3, SMARCE1, SMC1A, SMC1B, SMC2, SMC3, SMC4, SMC6, SMCHD1, SMCO4, SMDT1, SMG1, SMG5, SMG6, SMG7, SMG8, SMG9, SMIM1, SMIM10, SMIM10L1, SMIM10L2A, SMIM10L2B, SMIM12,
SMIM13, SMIM14, SMIM15, SMIM19, SMIM22, SMIM26, SMIM29, SMIM30, SMIM32, SMIM33, SMIM43, SMIM5, SMIM7, SMIM8, SMKR1, SMNDC1, SMO, SMOC1, SMOC2, SMOX, SMPD1, SMPD2, SMPD3, SMPD4, SMPDL3B,
SMS, SMTN, SMTNL2, SMU1, SMUG1, SMURF2, SMYD2, SMYD3, SMYD4, SMYD5, SNAI1, SNAI3, SNAP23, SNAP25, SNAP29, SNAP47, SNAP91, SNAPC1, SNAPC2, SNAPC3, SNAPC4, SNAPC5, SNAPIN, SNCA, SNCAIP,
SNCB, SND1, SNED1, SNF8, SNIP1, SNPH, SNRK, SNRNP200, SNRNP25, SNRNP27, SNRNP40, SNRNP48, SNRNP70, SNRPA, SNRPA1, SNRPC, SNRPD1, SNRPD2, SNRPD3, SNRPE, SNRPF, SNTA1, SNTB1, SNTB2, SNTG2,
SNU13, SNUPN, SNX1, SNX10, SNX11, SNX12, SNX13, SNX14, SNX15, SNX16, SNX17, SNX18, SNX19, SNX21, SNX22, SNX24, SNX25, SNX27, SNX3, SNX30, SNX31, SNX33, SNX4, SNX5, SNX6,
SNX7, SNX8, SNX9, SOAT1, SOBP, SOCS1, SOCS2, SOCS3, SOCS4, SOCS5, SOCS6, SOCS7, SOD1, SOD2, SOHLH2, SON, SORBS3, SORCS1, SORCS2, SORCS3, SORL1, SORT1, SOS1, SOS2, SOST,
SOWAHA, SOWAHC, SOWAHD, SOX10, SOX12, SOX13, SOX14, SOX18, SOX2, SOX21, SOX3, SOX5, SOX6, SOX7, SOX8, SOX9, SP1, SP110, SP2, SP3, SP4, SP5, SP6, SP7, SP8,
SP9, SPA17, SPACA5, SPACA6, SPACA9, SPAG1, SPAG16, SPAG4, SPAG5, SPAG7, SPAG8, SPAG9, SPART, SPAST, SPATA1, SPATA12, SPATA13, SPATA17, SPATA18, SPATA2, SPATA20, SPATA24, SPATA2L, SPATA4, SPATA6L,
SPATA7, SPATS2, SPATS2L, SPC25, SPCS1, SPCS2, SPCS3, SPDL1, SPDYC, SPECC1, SPECC1L, SPEF2, SPEG, SPEN, SPESP1, SPG11, SPG21, SPG7, SPHK1, SPHK2, SPICE1, SPIDR, SPIN1, SPIN3, SPIN4,
SPINDOC, SPINK9, SPINT1, SPINT2, SPIRE1, SPIRE2, SPMAP2, SPMAP2L, SPNS1, SPNS2, SPNS3, SPOCD1, SPOCK1, SPOCK2, SPON1, SPON2, SPOP, SPPL2A, SPPL2B, SPPL3, SPR, SPRED1, SPRED2, SPRED3, SPRING,
SPRR4, SPRTN, SPRY1, SPRY2, SPRY4, SPRYD3, SPRYD4, SPRYD7, SPSB1, SPSB2, SPSB3, SPSB4, SPTAN1, SPTB, SPTBN1, SPTBN2, SPTBN4, SPTBN5, SPTLC1, SPTLC2, SPTSSB, SPTY2D1, SQOR, SQSTM1, SRA1,
SRARP, SRBD1, SRC, SRCAP, SRCIN1, SRD5A1, SRD5A2, SRD5A3, SREBF1, SREBF2, SREK1, SREK1IP1, SRF, SRFBP1, SRGAP1, SRGAP2, SRGAP2B, SRGAP2C, SRGAP3, SRI, SRM, SRP14, SRP19, SRP54, SRP68,
SRP72, SRP9, SRPK1, SRPK3, SRPRA, SRPRB, SRPX, SRR, SRRD, SRRM1, SRRM2, SRRM3, SRRM5, SRRT, SRSF1, SRSF10, SRSF11, SRSF12, SRSF2, SRSF3, SRSF4, SRSF5, SRSF6, SRSF7, SRSF8,
SRSF9, SRXN1, SS18, SS18L1, SS18L2, SSB, SSBP1, SSBP2, SSBP3, SSBP4, SSC4D, SSC5D, SSH1, SSH2, SSH3, SSNA1, SSR1, SSR2, SSR4, SSRP1, SSTR2, SSTR5, SSU72, SSX2IP, ST13,
ST18, ST20, ST3GAL1, ST3GAL2, ST3GAL3, ST3GAL4, ST3GAL5, ST3GAL6, ST6GAL1, ST6GAL2, ST6GALNAC2, ST6GALNAC3, ST6GALNAC4, ST6GALNAC6, ST7, ST7L, ST8SIA1, ST8SIA4, ST8SIA5, ST8SIA6, STAB1, STAC, STAC2, STAG1, STAG2,
STAG3, STAM, STAMBP, STAMBPL1, STARD10, STARD13, STARD3, STARD4, STARD7, STARD8, STARD9, STAT1, STAT2, STAT3, STAT4, STAT5A, STAT5B, STAT6, STAU1, STAU2, STC1, STC2, STEAP1, STEAP2, STEAP3,
STEAP4, STIL, STIM1, STIM2, STIMATE, STIMATE-MUSTN1, STING1, STK10, STK11, STK11IP, STK17A, STK17B, STK24, STK25, STK26, STK31, STK32A, STK32B, STK32C, STK33, STK35, STK36, STK38, STK38L, STK39,
STK4, STK40, STKLD1, STMN1, STMN3, STMN4, STMND1, STMP1, STN1, STOML1, STOML2, STOML3, STON1, STON2, STOX1, STOX2, STPG1, STPG2, STPG3, STRA6, STRADA, STRADB, STRBP, STRC, STRIP1,
STRIP2, STRN, STRN4, STT3A, STT3B, STUB1, STUM, STX10, STX11, STX12, STX16, STX16-NPEPL1, STX17, STX18, STX1A, STX1B, STX2, STX3, STX4, STX5, STX6, STX8, STXBP1, STXBP2, STXBP4,
STXBP5, STXBP5L, STXBP6, STYK1, STYX, STYXL1, STYXL2, SUB1, SUCLA2, SUCLG1, SUCO, SUFU, SUGCT, SUGP1, SUGP2, SUGT1, SULF1, SULF2, SULT1A1, SULT1C2, SULT2B1, SULT6B1, SUMF2, SUMO1, SUMO2,
SUN1, SUN2, SUOX, SUPT16H, SUPT20H, SUPT3H, SUPT4H1, SUPT5H, SUPT6H, SUPT7L, SUPV3L1, SURF1, SURF4, SURF6, SUSD1, SUSD2, SUSD4, SUSD5, SUSD6, SUV39H1, SUV39H2, SUZ12, SV2A, SV2B, SV2C,
SVBP, SVIL, SVIP, SVOP, SWI5, SWSAP1, SWT1, SYAP1, SYBU, SYCE1L, SYCE2, SYCE3, SYCN, SYCP2, SYCP2L, SYDE1, SYDE2, SYF2, SYK, SYMPK, SYN1, SYN2, SYN3, SYNC, SYNCRIP,
SYNDIG1, SYNDIG1L, SYNE1, SYNE2, SYNGAP1, SYNGR1, SYNGR2, SYNGR3, SYNGR4, SYNJ1, SYNJ2, SYNJ2BP, SYNJ2BP-COX16, SYNM, SYNPO, SYNPO2, SYNPR, SYNRG, SYP, SYPL2, SYS1, SYS1-DBNDD2, SYT11, SYT12, SYT14,
SYT17, SYT2, SYT3, SYT5, SYT6, SYT7, SYT8, SYT9, SYTL1, SYTL2, SYTL3, SYTL4, SYVN1, SZRD1, SZT2, TAB1, TAB2, TAB3, TAC1, TAC3, TACC1, TACC2, TACC3, TACO1, TACR1,
TACR2, TADA2B, TADA3, TAF1, TAF10, TAF11, TAF11L12, TAF12, TAF13, TAF15, TAF1B, TAF1C, TAF1D, TAF3, TAF4, TAF4B, TAF5, TAF5L, TAF6, TAF6L, TAF7, TAF8, TAF9, TAF9B, TAFA2,
TAFA3, TAFA4, TAFAZZIN, TAGLN, TAGLN2, TALDO1, TAMALIN, TAMM41, TANC1, TANGO2, TANGO6, TAOK1, TAOK2, TAP1, TAPBP, TAPT1, TARBP2, TARDBP, TARS1, TARS2, TAS1R1, TAS1R3, TAS2R14, TASOR, TASOR2,
TASP1, TATDN1, TATDN3, TAX1BP1, TAX1BP3, TBC1D1, TBC1D10A, TBC1D10B, TBC1D12, TBC1D13, TBC1D14, TBC1D15, TBC1D16, TBC1D17, TBC1D19, TBC1D2, TBC1D22A, TBC1D23, TBC1D24, TBC1D25, TBC1D29P, TBC1D2B, TBC1D30, TBC1D31, TBC1D32,
TBC1D4, TBC1D5, TBC1D7, TBC1D8, TBC1D8B, TBC1D9, TBC1D9B, TBCA, TBCB, TBCC, TBCCD1, TBCD, TBCE, TBCEL, TBK1, TBKBP1, TBL1X, TBL1XR1, TBL2, TBL3, TBP, TBPL1, TBX1, TBX18, TBX2,
TBX20, TBX21, TBX3, TBX4, TBX6, TBXA2R, TBXAS1, TBXT, TC2N, TCAF1, TCAF2C, TCAIM, TCAP, TCEA1, TCEA2, TCEA3, TCEAL8, TCEANC2, TCERG1, TCF12, TCF19, TCF20, TCF25, TCF3, TCF4,
TCF7, TCF7L2, TCFL5, TCHP, TCIRG1, TCOF1, TCP1, TCP11L1, TCP11L2, TCTA, TCTN1, TCTN3, TDG, TDH, TDP1, TDP2, TDRD3, TDRD7, TDRP, TEAD1, TEAD2, TEAD3, TEAD4, TEC, TECPR1,
TECPR2, TECR, TEDC1, TEDC2, TEF, TEFM, TEKT1, TEKT2, TEKT3, TEKT4, TEKT5, TEKTIP1, TELO2, TEN1, TENM3, TENM4, TENT2, TENT4A, TENT4B, TENT5A, TENT5C, TEPSIN, TERF2, TERF2IP, TERT,
TES, TESC, TESK1, TESK2, TESMIN, TET1, TET2, TET3, TEX10, TEX14, TEX19, TEX22, TEX261, TEX264, TEX29, TEX30, TEX38, TEX44, TEX46, TEX52, TEX9, TF, TFAM, TFAP2A, TFAP2C,
TFAP4, TFB1M, TFB2M, TFCP2, TFCP2L1, TFDP1, TFDP2, TFE3, TFEB, TFF2, TFF3, TFG, TFPI2, TFPT, TFR2, TFRC, TG, TGFA, TGFB1, TGFB1I1, TGFB2, TGFB3, TGFBI, TGFBR1, TGFBR2,
TGFBR3, TGFBR3L, TGFBRAP1, TGIF1, TGIF2, TGIF2-RAB5IF, TGM1, TGM2, TGOLN2, TGS1, THADA, THAP1, THAP10, THAP12, THAP2, THAP3, THAP4, THAP5, THAP7, THAP8, THBD, THBS1, THBS3, THBS4, THEM4,
THEM6, THEMIS2, THG1L, THOC1, THOC5, THOC6, THOC7, THOP1, THRA, THRAP3, THRB, THSD1, THSD4, THSD7A, THTPA, THUMPD1, THUMPD3, THYN1, TIA1, TIAL1, TIAM1, TICAM1, TICAM2, TICRR, TIE1,
TIFA, TIGAR, TIGD1, TIGD2, TIGD3, TIGD4, TIGD6, TIGD7, TIGIT, TIMM13, TIMM17A, TIMM17B, TIMM21, TIMM22, TIMM23, TIMM23B, TIMM29, TIMM44, TIMM50, TIMM8B, TIMM9, TIMMDC1, TIMP1, TIMP2, TIMP3,
TIMP4, TINAGL1, TINCR, TINF2, TIPARP, TIPE1, TIPE3, TIPIN, TIPRL, TIRAP, TJAP1, TJP1, TJP2, TJP3, TK1, TK2, TKFC, TKT, TKTL1, TLCD1, TLCD2, TLCD3A, TLCD3B, TLCD4, TLCD4-RWDD3,
TLCD5, TLDC2, TLE1, TLE2, TLE3, TLE4, TLE5, TLE6, TLK1, TLK2, TLL1, TLL2, TLN1, TLN2, TLNRD1, TLR10, TLX1, TM2D1, TM2D2, TM2D3, TM6SF1, TM7SF2, TM7SF3, TM9SF1, TM9SF2,
TM9SF3, TMA16, TMA7, TMBIM1, TMBIM4, TMBIM6, TMC1, TMC4, TMC6, TMC7, TMC8, TMCC1, TMCC2, TMCC3, TMCO1, TMCO2, TMCO4, TMED1, TMED10, TMED2, TMED4, TMED5, TMED6, TMED7, TMED8,
TMED9, TMEFF1, TMEFF2, TMEM101, TMEM102, TMEM105, TMEM106B, TMEM106C, TMEM107, TMEM108, TMEM109, TMEM11, TMEM115, TMEM116, TMEM117, TMEM120A, TMEM120B, TMEM121, TMEM121B, TMEM123, TMEM126A, TMEM126B, TMEM127, TMEM128, TMEM129,
TMEM130, TMEM131, TMEM131L, TMEM132A, TMEM132B, TMEM132E, TMEM134, TMEM135, TMEM138, TMEM141, TMEM143, TMEM144, TMEM145, TMEM147, TMEM14A, TMEM14B, TMEM14C, TMEM150A, TMEM150B, TMEM150C, TMEM151B, TMEM154, TMEM161A, TMEM161B, TMEM163,
TMEM164, TMEM165, TMEM167A, TMEM167B, TMEM168, TMEM169, TMEM17, TMEM170A, TMEM170B, TMEM175, TMEM177, TMEM179, TMEM179B, TMEM18, TMEM181, TMEM182, TMEM183A, TMEM184A, TMEM184B, TMEM184C, TMEM185A, TMEM185B, TMEM186, TMEM187, TMEM192,
TMEM198, TMEM200A, TMEM200B, TMEM200C, TMEM201, TMEM203, TMEM205, TMEM208, TMEM209, TMEM216, TMEM218, TMEM219, TMEM220, TMEM221, TMEM222, TMEM223, TMEM229A, TMEM229B, TMEM230, TMEM231, TMEM232, TMEM234, TMEM237, TMEM238, TMEM240,
TMEM242, TMEM243, TMEM245, TMEM248, TMEM25, TMEM250, TMEM252, TMEM253, TMEM254, TMEM255A, TMEM255B, TMEM256, TMEM256-PLSCR3, TMEM258, TMEM259, TMEM260, TMEM263, TMEM265, TMEM266, TMEM267, TMEM268, TMEM272, TMEM33, TMEM35B, TMEM37,
TMEM38A, TMEM38B, TMEM39A, TMEM39B, TMEM41A, TMEM41B, TMEM42, TMEM43, TMEM44, TMEM45A, TMEM47, TMEM50A, TMEM50B, TMEM51, TMEM52, TMEM54, TMEM59, TMEM59L, TMEM60, TMEM62, TMEM63A, TMEM63B, TMEM63C, TMEM64, TMEM65,
TMEM67, TMEM68, TMEM69, TMEM70, TMEM74, TMEM74B, TMEM79, TMEM82, TMEM86A, TMEM87A, TMEM87B, TMEM88, TMEM8B, TMEM9, TMEM91, TMEM92, TMEM94, TMEM97, TMEM98, TMEM9B, TMF1, TMLHE, TMOD2, TMOD3, TMOD4,
TMPO, TMPRSS2, TMSB10, TMSB15A, TMSB15B, TMSB4X, TMT1A, TMT1B, TMTC1, TMTC2, TMTC3, TMTC4, TMUB1, TMUB2, TMX1, TMX3, TMX4, TNC, TNFAIP1, TNFAIP2, TNFAIP3, TNFAIP8, TNFRSF10C, TNFRSF10D, TNFRSF11A,
TNFRSF11B, TNFRSF12A, TNFRSF14, TNFRSF18, TNFRSF19, TNFRSF1A, TNFRSF1B, TNFRSF21, TNFRSF25, TNFSF10, TNFSF12, TNFSF13, TNIK, TNIP1, TNIP2, TNK1, TNK2, TNKS, TNKS2, TNNC1, TNNC2, TNNI3K, TNNT1, TNNT2, TNNT3,
TNPO1, TNPO2, TNRC18, TNRC6A, TNRC6B, TNRC6C, TNS1, TNS2, TNS3, TNXB, TOB1, TOB2, TOE1, TOGARAM1, TOGARAM2, TOLLIP, TOM1, TOM1L1, TOM1L2, TOMM20, TOMM22, TOMM34, TOMM5, TOMM6, TOMM7,
TOMM70, TONSL, TOP1, TOP1MT, TOP2A, TOP2B, TOP3B, TOP6BL, TOPBP1, TOR1A, TOR1AIP1, TOR1B, TOR2A, TOR3A, TOR4A, TOX, TOX2, TOX3, TOX4, TP53, TP53BP1, TP53BP2, TP53I11, TP53I13, TP53I3,
TP53INP1, TP53INP2, TP53TG5, TP73, TPBG, TPBGL, TPCN1, TPD52, TPD52L1, TPD52L2, TPGS1, TPGS2, TPI1, TPK1, TPM1, TPM2, TPM3, TPM4, TPMT, TPP1, TPP2, TPPP, TPPP3, TPR, TPRA1,
TPRG1L, TPRKB, TPRN, TPRX1, TPSG1, TPST1, TPST2, TPT1, TPX2, TRA2A, TRA2B, TRABD, TRABD2A, TRABD2B, TRAC, TRADD, TRAF1, TRAF2, TRAF4, TRAF5, TRAF6, TRAF7, TRAFD1, TRAIP, TRAJ25,
TRAJ26, TRAJ31, TRAJ35, TRAJ56, TRAJ57, TRAJ7, TRAK1, TRAK2, TRAM1, TRAM2, TRAPPC1, TRAPPC10, TRAPPC11, TRAPPC12, TRAPPC13, TRAPPC14, TRAPPC2, TRAPPC2B, TRAPPC3, TRAPPC4, TRAPPC5, TRAPPC6A, TRAPPC6B, TRAPPC8, TRAPPC9,
TRARG1, TRAV38-1, TRAV6, TRBV13, TRDC, TRDMT1, TRERF1, TREX1, TREX2, TRGV9, TRIAP1, TRIB1, TRIB2, TRIB3, TRIM11, TRIM13, TRIM14, TRIM16, TRIM16L, TRIM2, TRIM21, TRIM23, TRIM24, TRIM25, TRIM26,
TRIM27, TRIM28, TRIM29, TRIM3, TRIM32, TRIM33, TRIM34, TRIM35, TRIM36, TRIM37, TRIM39, TRIM4, TRIM41, TRIM44, TRIM45, TRIM46, TRIM47, TRIM52, TRIM56, TRIM58, TRIM59, TRIM6, TRIM6-TRIM34, TRIM62, TRIM65,
TRIM66, TRIM67, TRIM68, TRIM69, TRIM7, TRIM8, TRIM9, TRIO, TRIOBP, TRIP10, TRIP12, TRIP13, TRIP4, TRIP6, TRIQK, TRIR, TRIT1, TRMO, TRMT1, TRMT10A, TRMT10B, TRMT10C, TRMT11, TRMT112, TRMT13,
TRMT1L, TRMT2A, TRMT2B, TRMT44, TRMT5, TRMT6, TRMT61A, TRMT61B, TRMT9B, TRMU, TRNAU1AP, TRNP1, TRNT1, TRO, TROAP, TRPA1, TRPC1, TRPC3, TRPC4, TRPC4AP, TRPC7, TRPM2, TRPM4, TRPM6, TRPM7,
TRPS1, TRPT1, TRPV2, TRPV3, TRPV4, TRPV6, TRUB1, TRUB2, TSACC, TSC1, TSC2, TSC22D1, TSC22D2, TSC22D3, TSC22D4, TSEN15, TSEN2, TSEN34, TSEN54, TSFM, TSG101, TSGA10, TSHR, TSHZ1, TSHZ3,
TSKU, TSLIG1, TSLIG2, TSLIG3B, TSLIG3C, TSLP, TSNARE1, TSNAX, TSNAX-DISC1, TSNAXIP1, TSPAN1, TSPAN10, TSPAN11, TSPAN12, TSPAN13, TSPAN14, TSPAN15, TSPAN17, TSPAN18, TSPAN2, TSPAN3, TSPAN31, TSPAN33, TSPAN4, TSPAN5,
TSPAN6, TSPAN7, TSPAN9, TSPEAR, TSPOAP1, TSPYL2, TSPYL4, TSR1, TSR2, TSR3, TSSC4, TSSK3, TSSK6, TST, TSTD1, TSTD2, TSTD3P, TTBK2, TTC1, TTC12, TTC13, TTC14, TTC17, TTC19, TTC21A,
TTC21B, TTC22, TTC23, TTC23L, TTC24, TTC27, TTC28, TTC3, TTC31, TTC32, TTC33, TTC34, TTC38, TTC39A, TTC39C, TTC4, TTC5, TTC7A, TTC7B, TTC8, TTC9, TTC9C, TTF1, TTF2, TTI1,
TTI2, TTK, TTL, TTLL1, TTLL10, TTLL11, TTLL12, TTLL13, TTLL3, TTLL4, TTLL5, TTLL7, TTLL8, TTLL9, TTPAL, TTYH1, TTYH2, TTYH3, TUB, TUBA1B, TUBA1C, TUBA4A, TUBA8, TUBB, TUBB2A,
TUBB2B, TUBB3, TUBB4A, TUBB4B, TUBD1, TUBE1, TUBG1, TUBG2, TUBGCP2, TUBGCP3, TUBGCP5, TUBGCP6, TUFM, TUFT1, TULP3, TULP4, TUNAR, TUSC1, TUSC3, TUT4, TUT7, TVP23A, TVP23B, TVP23C, TWF1,
TWF2, TWIST2, TWNK, TWSG1, TXK, TXLNA, TXLNB, TXLNG, TXN, TXN2, TXNDC11, TXNDC12, TXNDC16, TXNDC17, TXNDC5, TXNIP, TXNL1, TXNL4A, TXNL4B, TXNRD1, TXNRD2, TXNRD3, TYK2, TYMS, TYRO3,
TYSND1, TYW1B, TYW3, TZMP1, U2AF1L4, U2AF2, U2SURP, UACA, UAP1, UAP1L1, UBA1, UBA2, UBA5, UBA52, UBA6, UBAC1, UBAC2, UBALD1, UBALD2, UBAP1, UBAP2, UBAP2L, UBASH3B, UBB, UBC,
UBE2A, UBE2B, UBE2C, UBE2D1, UBE2D2, UBE2D3, UBE2E1, UBE2E2, UBE2E3, UBE2F, UBE2F-SCLY, UBE2G2, UBE2H, UBE2I, UBE2J1, UBE2J2, UBE2K, UBE2L3, UBE2L5, UBE2L6, UBE2M, UBE2N, UBE2O, UBE2Q1, UBE2Q2,
UBE2R2, UBE2S, UBE2T, UBE2V1, UBE2V2, UBE2W, UBE2Z, UBE3A, UBE3B, UBE3C, UBE3D, UBE4A, UBE4B, UBFD1, UBIAD1, UBL3, UBL4A, UBL5, UBL7, UBLCP1, UBN1, UBN2, UBOX5, UBP1, UBQLN4,
UBR1, UBR2, UBR4, UBR5, UBR7, UBTD1, UBTD2, UBTF, UBXN1, UBXN11, UBXN2A, UBXN4, UBXN6, UBXN7, UBXN8, UCHL1, UCHL3, UCHL5, UCK1, UCKL1, UCN, UCN2, UCP2, UEVLD, UFC1,
UFD1, UFL1, UFM1, UFSP1, UFSP2, UGCG, UGDH, UGGT1, UGGT2, UGP2, UGT3A2, UGT8, UHMK1, UHRF1, UHRF2, UIMC1, ULBP1, ULBP3, ULK1, ULK3, ULK4, UMAD1, UMODL1, UMPS, UNC119,
UNC13B, UNC13D, UNC45A, UNC45B, UNC50, UNC5A, UNC5B, UNC5C, UNC79, UNC80, UNC93B1, UNG, UNK, UNKL, UPF1, UPF2, UPF3A, UPF3B, UPK1A, UPK2, UPK3B, UPK3BL1, UPP1, UPRT, UQCC1,
UQCC2, UQCC4, UQCC5, UQCC6, UQCR10, UQCR11, UQCRC1, UQCRC2, UQCRH, UQCRQ, URB1, URB2, URGCP, URGCP-MRPS24, URI1, URM1, UROD, UROS, USB1, USE1, USF2, USF3, USH1C, USHBP1, USO1,
USP1, USP10, USP11, USP12, USP13, USP14, USP15, USP16, USP19, USP2, USP20, USP21, USP22, USP24, USP25, USP27X, USP3, USP30, USP31, USP32, USP33, USP34, USP35, USP36, USP37,
USP38, USP39, USP4, USP40, USP42, USP43, USP44, USP45, USP46, USP47, USP48, USP49, USP51, USP53, USP54, USP6NL, USP7, USP8, USP9X, USPL1, UST, UTP11, UTP14A, UTP15, UTP18,
UTP20, UTP25, UTP3, UTP4, UTP6, UTRN, UTS2, UVRAG, UVSSA, UXS1, UXT, VAC14, VAMP1, VAMP2, VAMP3, VAMP4, VAMP7, VAMP8, VANGL1, VANGL2, VAPA, VAPB, VARS1, VARS2, VASH1,
VASH2, VASN, VASP, VAT1, VAT1L, VAV1, VAV2, VAX2, VBP1, VCF1, VCF2, VCL, VCPIP1, VCPKMT, VDAC1, VDAC2, VDAC3, VDR, VEGFA, VEGFB, VEPH1, VEZF1, VEZT, VGF, VGLL3,
VGLL4, VHL, VILL, VIM, VIPAS39, VIPR2, VIRMA, VKORC1, VLDLR, VMA12, VMA22, VMAC, VMP1, VOPP1, VPS11, VPS13A, VPS13B, VPS13C, VPS13D, VPS16, VPS18, VPS25, VPS26A, VPS26B, VPS26C,
VPS28, VPS29, VPS33A, VPS33B, VPS35L, VPS36, VPS37A, VPS37B, VPS37C, VPS37D, VPS41, VPS45, VPS4A, VPS4B, VPS50, VPS51, VPS52, VPS53, VPS72, VPS8, VPS9D1, VRK1, VRK2, VRK3, VSIG10,
VSIG8, VSIR, VSNL1, VSTM2A, VSTM2B, VSTM2L, VSX1, VTA1, VTI1A, VTI1B, VTN, VWA1, VWA2, VWA5A, VWA5B1, VWA5B2, VWA7, VWA8, VWDE, VWF, VXN, WAC, WAPL, WARS1, WARS2,
WAS, WASF1, WASF2, WASF3, WASHC2A, WASHC3, WASHC4, WASHC5, WASL, WBP1, WBP11, WBP1L, WBP2, WBP4, WDCP, WDFY1, WDFY2, WDFY3, WDHD1, WDPCP, WDR1, WDR11, WDR12, WDR13, WDR18,
WDR19, WDR20, WDR24, WDR25, WDR26, WDR27, WDR31, WDR33, WDR35, WDR36, WDR37, WDR38, WDR4, WDR41, WDR43, WDR44, WDR45, WDR45B, WDR46, WDR47, WDR49, WDR5, WDR53, WDR54, WDR55,
WDR59, WDR5B, WDR6, WDR62, WDR70, WDR73, WDR74, WDR75, WDR76, WDR77, WDR81, WDR82, WDR83, WDR83OS, WDR86, WDR87, WDR89, WDR90, WDR91, WDR93, WDSUB1, WDTC1, WEE1, WFDC2, WFDC3,
WFDC8, WFS1, WHAMM, WHR1, WHRN, WIF1, WIPF1, WIPF2, WIPF3, WIPI1, WIPI2, WIZ, WLS, WNK1, WNK2, WNK3, WNK4, WNT1, WNT10A, WNT10B, WNT11, WNT16, WNT2B, WNT3A, WNT4,
WNT5A, WNT5B, WNT6, WNT7A, WNT7B, WNT8A, WNT9A, WNT9B, WRAP53, WRAP73, WRN, WRNIP1, WSB1, WSB2, WSCD1, WSCD2, WT1, WTAP, WTIP, WWC1, WWC2, WWOX, WWP2, WWTR1, XBP1,
XIAP, XK, XKR4, XKR5, XKR6, XKR8, XKR9, XKRX, XPA, XPC, XPNPEP1, XPNPEP3, XPO1, XPO5, XPO6, XPO7, XPOT, XPR1, XRCC1, XRCC2, XRCC3, XRCC4, XRCC6, XRN1, XRN2,
XRRA1, XTBD1, XXYLT1, XYLB, XYLT2, YAF2, YAP1, YARS1, YARS2, YBEY, YBX1, YBX2, YBX3, YDJC, YES1, YIF1A, YIF1B, YIPF1, YIPF2, YIPF3, YIPF4, YIPF5, YIPF6, YJU2, YJU2B,
YKT6, YME1L1, YOD1, YPEL3, YPEL4, YPEL5, YRDC, YTHDF1, YTHDF2, YWHAB, YWHAE, YWHAG, YWHAH, YWHAQ, YWHAZ, YY1AP1, ZAR1L, ZBED1, ZBED11, ZBED3, ZBED4, ZBED8, ZBED8L, ZBTB1, ZBTB10,
ZBTB12, ZBTB14, ZBTB16, ZBTB17, ZBTB18, ZBTB20, ZBTB21, ZBTB22, ZBTB25, ZBTB26, ZBTB3, ZBTB33, ZBTB34, ZBTB35, ZBTB37, ZBTB38, ZBTB39, ZBTB4, ZBTB40, ZBTB41, ZBTB42, ZBTB44, ZBTB46, ZBTB47, ZBTB48,
ZBTB49, ZBTB5, ZBTB6, ZBTB7A, ZBTB7B, ZBTB7C, ZBTB8B, ZBTB9, ZC2HC1A, ZC2HC1C, ZC3H10, ZC3H12A, ZC3H12C, ZC3H12D, ZC3H13, ZC3H14, ZC3H15, ZC3H18, ZC3H3, ZC3H4, ZC3H6, ZC3H7A, ZC3H7B, ZC3HAV1, ZC3HC1,
ZC4H2, ZCCHC10, ZCCHC14, ZCCHC17, ZCCHC18, ZCCHC2, ZCCHC24, ZCCHC4, ZCCHC7, ZCCHC8, ZCCHC9, ZCRB1, ZCWPW1, ZDHHC1, ZDHHC12, ZDHHC13, ZDHHC14, ZDHHC16, ZDHHC17, ZDHHC18, ZDHHC2, ZDHHC20, ZDHHC21, ZDHHC22, ZDHHC23,
ZDHHC24, ZDHHC3, ZDHHC4, ZDHHC5, ZDHHC6, ZDHHC7, ZDHHC8, ZDHHC9, ZEB1, ZEB2, ZER1, ZFAND1, ZFAND2A, ZFAND2B, ZFAND3, ZFAND4, ZFAND5, ZFAND6, ZFAT, ZFC3H1, ZFHX2, ZFHX4, ZFP1, ZFP14, ZFP28,
ZFP30, ZFP36, ZFP36L1, ZFP36L2, ZFP37, ZFP41, ZFP57, ZFP62, ZFP64, ZFP69, ZFP69B, ZFP82, ZFP90, ZFPL1, ZFPM1, ZFPM2, ZFR, ZFTA, ZFTRAF1, ZFX, ZFYVE1, ZFYVE16, ZFYVE19, ZFYVE21, ZFYVE26,
ZFYVE27, ZFYVE28, ZFYVE9, ZGPAT, ZGRF1, ZHX1, ZHX1-C8orf76, ZHX3, ZIC2, ZIK1, ZKSCAN1, ZKSCAN2, ZKSCAN3, ZKSCAN4, ZKSCAN5, ZKSCAN8, ZMAT3, ZMAT5, ZMIZ1, ZMIZ2, ZMPSTE24, ZMYM1, ZMYM2, ZMYM3, ZMYM4,
ZMYM5, ZMYM6, ZMYND10, ZMYND12, ZMYND15, ZMYND19, ZMYND8, ZNF10, ZNF101, ZNF106, ZNF107, ZNF112, ZNF114, ZNF117, ZNF12, ZNF121, ZNF133, ZNF134, ZNF136, ZNF14, ZNF140, ZNF142, ZNF143, ZNF146, ZNF148,
ZNF155, ZNF16, ZNF160, ZNF169, ZNF17, ZNF174, ZNF177, ZNF18, ZNF180, ZNF181, ZNF182, ZNF184, ZNF185, ZNF189, ZNF19, ZNF195, ZNF20, ZNF200, ZNF202, ZNF205, ZNF207, ZNF211, ZNF212, ZNF215, ZNF217,
ZNF219, ZNF221, ZNF222, ZNF223, ZNF224, ZNF225, ZNF226, ZNF227, ZNF229, ZNF23, ZNF230, ZNF232, ZNF233, ZNF234, ZNF235, ZNF239, ZNF24, ZNF25, ZNF250, ZNF251, ZNF254, ZNF256, ZNF26, ZNF260, ZNF263,
ZNF264, ZNF266, ZNF268, ZNF274, ZNF275, ZNF276, ZNF277, ZNF280B, ZNF280C, ZNF280D, ZNF282, ZNF283, ZNF284, ZNF285, ZNF286A, ZNF286B, ZNF292, ZNF296, ZNF3, ZNF30, ZNF300, ZNF302, ZNF304, ZNF318, ZNF319,
ZNF32, ZNF322, ZNF324, ZNF324B, ZNF326, ZNF329, ZNF331, ZNF333, ZNF334, ZNF335, ZNF337, ZNF33A, ZNF33B, ZNF34, ZNF341, ZNF343, ZNF345, ZNF35, ZNF354A, ZNF354B, ZNF354C, ZNF358, ZNF362, ZNF365, ZNF367,
ZNF37A, ZNF382, ZNF383, ZNF384, ZNF385A, ZNF385B, ZNF385C, ZNF391, ZNF394, ZNF395, ZNF396, ZNF397, ZNF398, ZNF404, ZNF407, ZNF408, ZNF41, ZNF410, ZNF414, ZNF416, ZNF417, ZNF420, ZNF423, ZNF425, ZNF426,
ZNF428, ZNF432, ZNF433, ZNF436, ZNF438, ZNF44, ZNF441, ZNF443, ZNF444, ZNF445, ZNF446, ZNF449, ZNF45, ZNF451, ZNF460, ZNF461, ZNF467, ZNF470, ZNF471, ZNF473, ZNF48, ZNF484, ZNF485, ZNF488, ZNF490,
ZNF491, ZNF496, ZNF497, ZNF500, ZNF501, ZNF502, ZNF503, ZNF507, ZNF511, ZNF511-PRAP1, ZNF512, ZNF512B, ZNF513, ZNF514, ZNF516, ZNF517, ZNF518A, ZNF518B, ZNF519, ZNF521, ZNF524, ZNF526, ZNF527, ZNF528, ZNF529,
ZNF530, ZNF536, ZNF540, ZNF543, ZNF544, ZNF546, ZNF548, ZNF549, ZNF552, ZNF554, ZNF555, ZNF558, ZNF559, ZNF561, ZNF562, ZNF564, ZNF565, ZNF566, ZNF567, ZNF568, ZNF569, ZNF570, ZNF571, ZNF572, ZNF573,
ZNF574, ZNF575, ZNF576, ZNF577, ZNF579, ZNF580, ZNF581, ZNF582, ZNF583, ZNF584, ZNF585A, ZNF585B, ZNF587B, ZNF589, ZNF592, ZNF593, ZNF594, ZNF596, ZNF598, ZNF599, ZNF605, ZNF606, ZNF607, ZNF608, ZNF609,
ZNF613, ZNF614, ZNF615, ZNF616, ZNF618, ZNF620, ZNF622, ZNF623, ZNF627, ZNF628, ZNF638, ZNF639, ZNF641, ZNF644, ZNF646, ZNF649, ZNF652, ZNF653, ZNF654, ZNF655, ZNF658, ZNF664, ZNF667, ZNF668, ZNF669,
ZNF670, ZNF670-ZNF695, ZNF672, ZNF674, ZNF678, ZNF684, ZNF687, ZNF688, ZNF689, ZNF691, ZNF696, ZNF697, ZNF699, ZNF7, ZNF70, ZNF700, ZNF701, ZNF703, ZNF704, ZNF706, ZNF707, ZNF708, ZNF709, ZNF71, ZNF710,
ZNF711, ZNF713, ZNF721, ZNF724, ZNF736, ZNF738, ZNF74, ZNF740, ZNF746, ZNF747, ZNF75A, ZNF75D, ZNF76, ZNF768, ZNF77, ZNF771, ZNF772, ZNF773, ZNF774, ZNF775, ZNF778, ZNF780A, ZNF780B, ZNF781, ZNF782,
ZNF783, ZNF784, ZNF786, ZNF787, ZNF789, ZNF790, ZNF791, ZNF792, ZNF793, ZNF8, ZNF800, ZNF804B, ZNF805, ZNF808, ZNF81, ZNF821, ZNF827, ZNF829, ZNF83, ZNF837, ZNF839, ZNF84, ZNF843, ZNF845, ZNF846,
ZNF850, ZNF852, ZNF853, ZNF860, ZNF862, ZNF865, ZNF875, ZNF878, ZNF879, ZNF880, ZNF891, ZNF92, ZNFX1, ZNG1A, ZNHIT1, ZNHIT2, ZNHIT3, ZNHIT6, ZNRD2, ZNRF1, ZNRF2, ZNRF3, ZNRF4, ZP1, ZP3,
ZRANB2, ZRANB3, ZSCAN12, ZSCAN18, ZSCAN2, ZSCAN20, ZSCAN21, ZSCAN22, ZSCAN25, ZSCAN26, ZSCAN29, ZSCAN30, ZSCAN31, ZSCAN32, ZSCAN5A, ZSCAN9, ZSWIM1, ZSWIM3, ZSWIM4, ZSWIM5, ZSWIM6, ZSWIM7, ZSWIM8, ZSWIM9, ZWILCH,
ZXDC, ZYG11A, ZYG11B, ZYX, ZZEF1
